Structure: Cpa
Species: Caenorhabditis elegans
Database: Alliance of Genome Resources curated wild-type expression
Description: embryonic cell
Identifier: WBbt:0006281
Parent terms: is a embryonic cell

Genes expressed here (12):
- sdz-36 (SKN-1 Dependent Zygotic transcript): (Nematoda Life Stage, in situ reporter) PMID:15581881
- unc-40 (Netrin receptor unc-40): (Nematoda Life Stage, in situ reporter) PMID:8861903
- mes-3 (Polycomb protein mes-3): (Nematoda Life Stage, immunohistochemistry) PMID:11729149
- sun-1 (Sun domain-containing protein 1): (Nematoda Life Stage, immunohistochemistry) PMID:15100407
- plp-1 (Transcriptional activator plp-1): (Nematoda Life Stage, immunohistochemistry) PMID:19084000
- inx-3 (Innexin-3): (Nematoda Life Stage, immunohistochemistry) PMID:12679112
- nhr-2 (Nuclear hormone receptor family member nhr-2): (Nematoda Life Stage, immunohistochemistry) PMID:9133437
- scc-1 (Sister chromatid cohesion protein 1): (Nematoda Life Stage, immunohistochemistry) PMID:12808038
- pal-1 (Homeobox protein pal-1): (Nematoda Life Stage, immunohistochemistry) PMID:11133155; (Nematoda Life Stage, immunohistochemistry) PMID:8861906
- mrg-1 (Mortality factor related protein 1): (Nematoda Life Stage, immunohistochemistry) PMID:17215300
- sdz-33 (F-box associated domain-containing protein sdz-33): (Nematoda Life Stage, in situ reporter) PMID:15581881
- sdz-4 (F-box domain-containing protein): (Nematoda Life Stage, in situ reporter) PMID:15581881
